Organism: Homo sapiens
Source: miEAA, miRBase Seed family mature

microRNAs (1):
- hsa-miR-6826-3p

microRNA set: UCCCCUC
